Organism: Homo sapiens
Source: Enrichr library lncHUB lncRNA Co-Expression
Set type: genes whose expression correlates most with the named gene across public RNA-seq samples
Resource: https://amp.pharm.mssm.edu/lnchub/

Genes (100):
A1CF, ABCB4, ABCC6, ABCG5, ABCG8, ABHD6, ACAA2, ACBD4, ACOX2, ACSM5, ADH1A, ADH4, ADH6, AGMO, AGXT, ALAD, ALB, ANGPTL3, APOH, ASPDH, C8A, C8B, CDO1, CFHR2, CPB2,
CPN2, CRADD, CYP2C9, CYP4A22, CYP4F2, CYP8B1, DAO, DPYS, EHHADH, F11, F12, F13B, F2, F7, FTCD, GCKR, GLYCTK, GRHPR, HAAO, HAGH, HAO1, HPX, HSD17B6, HYAL1, INHBC,
ITIH1, ITIH4, KHK, KLC4, KLF15, KLKB1, LDHD, MAT1A, MIP, MLXIPL, MMUT, MST1, MTARC2, MTHFS, MTTP, NUDT7, OTC, PAH, PANK1, PCK2, PECR, PHYH, PIPOX, PLG, PON1,
PPARA, PROC, PROX1, PXMP2, RBP4, RGN, RIDA, SARDH, SERPINA10, SERPINC1, SERPIND1, SLC25A20, SLC25A42, SLC27A5, SLC2A2, SLC38A4, SLCO1B1, ST20-MTHFS, TEX56P, TFR2, TLCD4, TTC38, TTPA, UPB1, USP30

Gene list: LINC00526
